negative regulation of NLRP3 inflammasome complex assembly (GO:1900226)
Rattus norvegicus, miEAA, GO Annotations indirect mature

microRNAs (1):
rno-miR-17-5p
